Oryctolagus cuniculus: curated Gene Ontology annotations (part 10 of 15)
Source: UniProt-GOA
Evidence codes: EXP inferred from experiment; IC inferred by curator; IDA direct assay; IMP mutant phenotype; IPI physical interaction; ISS sequence or structural similarity; NAS non-traceable author statement; ND no data; TAS traceable author statement

epithelial cell morphogenesis (biological process, GO:0003382)
- RAB25: involved in, ISS

epithelial cilium movement involved in extracellular fluid movement (biological process, GO:0003351)
- ADCY10: involved in, ISS

epithelial structure maintenance (biological process, GO:0010669)
- CXADR: involved in, ISS

epithelial to mesenchymal transition (biological process, GO:0001837)
- Q6T7C3: involved in, ISS
- TGFB2: involved in, ISS
- BMP2: involved in, ISS

epithelial tube formation (biological process, GO:0072175)
- PODXL: involved in, ISS

epithelium development (biological process, GO:0060429)
- Q6PVU4: involved in, ISS

erythrocyte development (biological process, GO:0048821)
- MED1: involved in, ISS

erythrocyte differentiation (biological process, GO:0030218)
- EPO: involved in, ISS

erythropoietin-mediated signaling pathway (biological process, GO:0038162)
- EPO: involved in, ISS

esophagus smooth muscle contraction (biological process, GO:0014846)
- SULF1: involved in, ISS

establishment of cell polarity (biological process, GO:0030010)
- PRKCZ: involved in, ISS

establishment or maintenance of transmembrane electrochemical gradient (biological process, GO:0010248)
- BAX: involved in, ISS

estrogen metabolic process (biological process, GO:0008210)
- CYP1A1: involved in, ISS
- CYP1A2: involved in, ISS

ether lipid biosynthetic process (biological process, GO:0008611)
- GNPAT: involved in, IDA PMID:9459311

execution phase of apoptosis (biological process, GO:0097194)
- PAK2: involved in, IMP PMID:15471851

exocytosis (biological process, GO:0006887)
- LOC100348776: involved in, ISS

extracellular exosome assembly (biological process, GO:0071971)
- CD34: involved in, ISS

extracellular matrix disassembly (biological process, GO:0022617)
- MMP13: involved in, ISS

extraocular skeletal muscle development (biological process, GO:0002074)
- FOXL2: involved in, ISS

extrinsic apoptotic signaling pathway (biological process, GO:0097191)
- Q6T7C3: involved in, ISS
- TGFB2: involved in, ISS
- E2J6N2 (Protein AF1q): involved in, ISS

extrinsic apoptotic signaling pathway via death domain receptors (biological process, GO:0008625)
- GABARAP: involved in, ISS

eye development (biological process, GO:0001654)
- Q6T7C3: involved in, ISS
- TGFB2: involved in, ISS

face morphogenesis (biological process, GO:0060325)
- TGFB3: involved in, ISS

fasciculation of sensory neuron axon (biological process, GO:0097155)
- G1TF43: involved in, ISS (occurs in ophthalmic vein)

fatty acid beta-oxidation (biological process, GO:0006635)
- Q2TIL1: involved in, ISS
- Q2LDA4: involved in, ISS
- SCP2: involved in, ISS

fatty acid metabolic process (biological process, GO:0006631)
- ABCB11: involved in, ISS
- NAAA: involved in, ISS
- AOAH: involved in, ISS

fatty acid omega-oxidation (biological process, GO:0010430)
- ADH5: involved in, ISS

fatty acid oxidation (biological process, GO:0019395)
- CYP4B1: involved in, IDA PMID:9675139
- Q2TIL1: involved in, ISS
- Q2LDA4: involved in, ISS
- ALOX15: involved in, IDA PMID:17493578; involved in, IDA PMID:18311922

female pregnancy (biological process, GO:0007565)
- NPPA: involved in, ISS

fibronectin fibril organization (biological process, GO:1905590)
- TNFAIP6: involved in, ISS

flagellated sperm motility (biological process, GO:0030317)
- G1TDN2: involved in, ISS

foam cell differentiation (biological process, GO:0090077)
- SAMD1: involved in, ISS

forebrain cell migration (biological process, GO:0021885)
- TYRO3: involved in, ISS

forebrain regionalization (biological process, GO:0021871)
- Q6PVU4: involved in, ISS

fructosamine catabolic process (biological process, GO:0030392)
- ALDH1A1: involved in, ISS

fructose 6-phosphate metabolic process (biological process, GO:0006002)
- FBP1: involved in, IDA PMID:202200; involved in, ISS

fructose import across plasma membrane (biological process, GO:1990539)
- SLC2A5: involved in, ISS

fructose transmembrane transport (biological process, GO:0015755)
- SLC2A3: NOT involved in, ISS

fucose transmembrane transport (biological process, GO:0015756)
- SLC5A1: involved in, IDA PMID:7537337

fumarate transport (biological process, GO:0015741)
- SLC13A2: involved in, ISS

galactose transmembrane transport (biological process, GO:0015757)
- SLC2A3: involved in, ISS
- SLC5A1: involved in, IDA (has input D-galactose) PMID:7537337

gamma-aminobutyric acid transport (biological process, GO:0015812)
- SLC6A12: involved in, ISS

gastrulation with mouth forming second (biological process, GO:0001702)
- Q6PVU4: involved in, ISS

glial cell migration (biological process, GO:0008347)
- Q6T7C3: involved in, ISS
- TGFB2: involved in, ISS

glial cell-derived neurotrophic factor receptor signaling pathway (biological process, GO:0035860)
- SULF1: involved in, ISS

glomerular capillary formation (biological process, GO:0072104)
- BMP4: involved in, ISS

glomerular filtration (biological process, GO:0003094)
- CD34: involved in, ISS

glomerulus development (biological process, GO:0032835)
- PTPRO: involved in, ISS
- Q28613: involved in, ISS

gluconeogenesis (biological process, GO:0006094)
- FBP1: involved in, ISS

glucose 6-phosphate metabolic process (biological process, GO:0051156)
- GPI: involved in, IDA PMID:8381960; involved in, ISS

glucose homeostasis (biological process, GO:0042593)
- IL6: involved in, ISS
- KCNB1: involved in, ISS
- MBD5 (Methyl-CpG-binding domain protein 5): involved in, ISS
- Q2TIL1: involved in, ISS
- Q2LDA4: involved in, ISS
- BGLAP: involved in, ISS

glucose metabolic process (biological process, GO:0006006)
- Q2TIL1: involved in, ISS
- Q2LDA4: involved in, ISS
- PGM1: involved in, IDA PMID:1328221
- APOD: involved in, ISS

glutamate metabolic process (biological process, GO:0006536)
- GOT2: involved in, ISS

glutamate receptor signaling pathway (biological process, GO:0007215)
- KCNB1: involved in, ISS

glutamate secretion (biological process, GO:0014047)
- KCNK1: involved in, ISS

glutathione catabolic process (biological process, GO:0006751)
- DPEP1: involved in, ISS

glutathione metabolic process (biological process, GO:0006749)
- SOD1: involved in, ISS
- Q08863: involved in, ISS
- Q08862: involved in, ISS

glutathione transport (biological process, GO:0034635)
- NHERF1: involved in, ISS

glyceraldehyde-3-phosphate biosynthetic process (biological process, GO:0046166)
- TPI1: involved in, IDA PMID:2021650

glycerol biosynthetic process (biological process, GO:0006114)
- GOT1: involved in, ISS

glycine betaine transport (biological process, GO:0031460)
- SLC6A12: involved in, ISS

glycine metabolic process (biological process, GO:0006544)
- SHMT2: involved in, ISS
- SHMT1: involved in, ISS

glycogen biosynthetic process (biological process, GO:0005978)
- GYG1: involved in, IDA PMID:1281472; involved in, ISS
- GYS1: involved in, IDA PMID:16275910

glycogen catabolic process (biological process, GO:0005980)
- PYGM: involved in, ISS

glycolytic process (biological process, GO:0006096)
- ALDOB: involved in, ISS
- ALDOA: involved in, IDA PMID:20129922

glycoprotein biosynthetic process (biological process, GO:0009101)
- FUT2: involved in, ISS
- ST3GAL6: involved in, ISS
- FUT1: involved in, ISS

glycosaminoglycan catabolic process (biological process, GO:0006027)
- HYAL2: involved in, ISS

glycosylceramide catabolic process (biological process, GO:0046477)
- LCT: involved in, ISS

glyoxylate metabolic process (biological process, GO:0046487)
- AGXT: involved in, ISS

granulocyte chemotaxis (biological process, GO:0071621)
- LOC100348776: involved in, ISS
- ANXA1: involved in, ISS

growth hormone receptor signaling pathway via JAK-STAT (biological process, GO:0060397)
- GHR: involved in, IDA PMID:8923468

hair follicle development (biological process, GO:0001942)
- Q6T7C3: involved in, ISS
- TGFB2: involved in, ISS

hair follicle morphogenesis (biological process, GO:0031069)
- Q6T7C3: involved in, ISS

head development (biological process, GO:0060322)
- Q6PVU4: involved in, ISS

heart contraction (biological process, GO:0060047)
- SOD1: involved in, ISS
- MYL2: involved in, ISS

heart development (biological process, GO:0007507)
- Q6T7C3: involved in, ISS
- RAMP2: involved in, ISS
- TGFBR1: involved in, ISS
- TGFB2: involved in, ISS
- BMP2: involved in, ISS
- CXADR: involved in, ISS
- MYL2: involved in, ISS

heart induction (biological process, GO:0003129)
- BMP4: involved in, ISS
- BMP2: involved in, ISS

heart morphogenesis (biological process, GO:0003007)
- Q6T7C3: involved in, ISS
- TGFB2: involved in, ISS

hematopoietic progenitor cell differentiation (biological process, GO:0002244)
- BMP4: involved in, ISS

hematopoietic stem cell proliferation (biological process, GO:0071425)
- CD34: involved in, ISS
- ANG: involved in, ISS

hemopoiesis (biological process, GO:0030097)
- FLCN: involved in, ISS
- CD34: involved in, ISS
- Q6T7C3: involved in, ISS

heparan sulfate proteoglycan metabolic process (biological process, GO:0030201)
- SULF1: involved in, ISS

hepatocyte proliferation (biological process, GO:0072574)
- IL6: involved in, ISS

hepoxilin biosynthetic process (biological process, GO:0051122)
- ALOX15: involved in, ISS

heterophilic cell-cell adhesion (biological process, GO:0007157)
- ALCAM: involved in, ISS
- CXADR: involved in, ISS

high-density lipoprotein particle assembly (biological process, GO:0034380)
- APOE: involved in, ISS

high-density lipoprotein particle remodeling (biological process, GO:0034375)
- CETP: involved in, IDA PMID:24293641

hippocampus development (biological process, GO:0021766)
- SCT: involved in, ISS

homocysteine metabolic process (biological process, GO:0050667)
- DPEP1: involved in, ISS
- CBS: involved in, ISS

homophilic cell-cell adhesion (biological process, GO:0007156)
- PTPRM: involved in, ISS

homotypic cell-cell adhesion (biological process, GO:0034109)
- MIP: involved in, ISS
- CXADR: involved in, ISS

hormone catabolic process (biological process, GO:0042447)
- ACE: involved in, ISS
- MME: involved in, ISS

hormone metabolic process (biological process, GO:0042445)
- ACE: involved in, IDA PMID:2554881

host-mediated activation of viral transcription (biological process, GO:0043923)
- HPN: involved in, ISS in interaction with taxon 10407

host-mediated modulation of intestinal microbiota composition (biological process, GO:0048874)
- CX3CR1: involved in, ISS
- NOD2: involved in, ISS

host-mediated suppression of viral transcription (biological process, GO:0043922)
- LOC100348776: involved in, ISS in interaction with taxon 11676

humoral immune response mediated by circulating immunoglobulin (biological process, GO:0002455)
- ZP3: involved in, ISS

hyaluronan biosynthetic process (biological process, GO:0030213)
- HAS2: involved in, ISS

hyaluronan catabolic process (biological process, GO:0030214)
- HYAL1: involved in, ISS
- HYAL2: involved in, ISS

hyaluronan metabolic process (biological process, GO:0030212)
- TNFAIP6: involved in, ISS
- HYAL1: involved in, ISS

hydrocarbon metabolic process (biological process, GO:0120252)
- CYP4B1: involved in, IDA PMID:9675139

hydrogen peroxide biosynthetic process (biological process, GO:0050665)
- SOD1: involved in, ISS

hydrogen sulfide biosynthetic process (biological process, GO:0070814)
- CBS: involved in, ISS

immature B cell differentiation (biological process, GO:0002327)
- FNIP1: involved in, ISS

immune complex clearance (biological process, GO:0002434)
- CLU: involved in, ISS

immune response (biological process, GO:0006955)
- CX3CR1: involved in, ISS

immune response-regulating signaling pathway (biological process, GO:0002764)
- G1SQF0: involved in, ISS

immunoglobulin transcytosis in epithelial cells mediated by polymeric immunoglobulin receptor (biological process, GO:0002415)
- PIGR: involved in, IDA PMID:10229845

in utero embryonic development (biological process, GO:0001701)
- FLCN: involved in, ISS

induction of positive chemotaxis (biological process, GO:0050930)
- CXCL8: involved in, ISS

inflammatory response (biological process, GO:0006954)
- AIF1: involved in, ISS
- LOC100348776: involved in, ISS
- DPEP1: involved in, ISS
- HYAL1: involved in, ISS
- MAPKAPK2: involved in, ISS
- CHI3L1: involved in, ISS
- ANXA1: involved in, ISS

inflammatory response to antigenic stimulus (biological process, GO:0002437)
- LOC100358571: involved in, ISS

inhibitory synapse assembly (biological process, GO:1904862)
- DAG1: involved in, ISS

innate immune response (biological process, GO:0045087)
- CYBA: involved in, ISS
- LBP: involved in, IDA PMID:2477488

inner ear development (biological process, GO:0048839)
- KCNQ1: involved in, ISS

innervation (biological process, GO:0060384)
- SULF1: involved in, ISS

inositol phosphate metabolic process (biological process, GO:0043647)
- IP6K2: involved in, ISS

insulin receptor recycling (biological process, GO:0038020)
- SORL1: involved in, ISS

insulin-like growth factor receptor signaling pathway (biological process, GO:0048009)
- IGF1: involved in, ISS

integrated stress response signaling (biological process, GO:0140467)
- EIF2AK1: involved in, ISS

interleukin-10-mediated signaling pathway (biological process, GO:0140105)
- IL10: involved in, ISS

interleukin-15-mediated signaling pathway (biological process, GO:0035723)
- IL15 (Interleukin-15): involved in, ISS

interleukin-6-mediated signaling pathway (biological process, GO:0070102)
- IL6: involved in, ISS

intermediate filament cytoskeleton organization (biological process, GO:0045104)
- KRT3: involved in, ISS
- CSNK1A1: involved in, ISS

intermediate-density lipoprotein particle clearance (biological process, GO:0071831)
- APOE: involved in, ISS

interstrand cross-link repair (biological process, GO:0036297)
- RAD51: involved in, ISS

intestinal D-glucose absorption (biological process, GO:0001951)
- SLC5A1: involved in, ISS

intestinal absorption (biological process, GO:0050892)
- KCNQ1: involved in, ISS

intestinal stem cell homeostasis (biological process, GO:0036335)
- PLA2G2A: involved in, ISS
- NOD2: involved in, ISS

intracellular calcium ion homeostasis (biological process, GO:0006874)
- RYR3: involved in, TAS PMID:10358090
- LOC100348776: involved in, ISS
- RYR2: involved in, ISS
- PLN: involved in, ISS
- ATP2B1: involved in, ISS

intracellular chloride ion homeostasis (biological process, GO:0030644)
- CKB: involved in, ISS

intracellular cholesterol transport (biological process, GO:0032367)
- OSBP: involved in, ISS
- SCP2: involved in, ISS

intracellular iron ion homeostasis (biological process, GO:0006879)
- SOD1: involved in, ISS
- MYC: involved in, ISS

intracellular pH elevation (biological process, GO:0051454)
- CFTR: involved in, ISS

intracellular protein localization (biological process, GO:0008104)
- AHI1: involved in, ISS

intracellular receptor signaling pathway (biological process, GO:0030522)
- AR: involved in, ISS

intracellular signal transduction (biological process, GO:0035556)
- PPM1F: involved in, ISS
- DAG1: involved in, IDA PMID:12885773
- FLCN: involved in, ISS
- IMPACT: involved in, ISS
- CD38: involved in, IDA PMID:10477767
- RAC1: involved in, IDA PMID:12885773
- TGFBR1: involved in, ISS
- STK17A: involved in, IDA PMID:11279167; involved in, ISS
- GRB2: involved in, IDA PMID:12885773
- SNTA1: involved in, IDA PMID:12885773
- Wnt-11: involved in, ISS
- SOS1 (SOS Ras/Rac guanine nucleotide exchange factor 1): involved in, IDA PMID:12885773

intracellular water homeostasis (biological process, GO:0009992)
- SCT: involved in, ISS
- SCTR: involved in, ISS

intracellular zinc ion homeostasis (biological process, GO:0006882)
- MT3: involved in, ISS

intrinsic apoptotic signaling pathway (biological process, GO:0097193)
- CLU: involved in, ISS
- BAX: involved in, ISS
- E2J6N2: involved in, ISS

intrinsic apoptotic signaling pathway by p53 class mediator (biological process, GO:0072332)
- HINT1: involved in, ISS

intrinsic apoptotic signaling pathway in response to DNA damage (biological process, GO:0008630)
- BAX: involved in, ISS

iodide transmembrane transport (biological process, GO:1904200)
- SLC5A6: involved in, ISS

iodide transport (biological process, GO:0015705)
- SLC26A7: involved in, ISS

keratinocyte differentiation (biological process, GO:0030216)
- MED1: involved in, ISS

ketone metabolic process (biological process, GO:0042180)
- DHRS4: involved in, IDA PMID:19056333; involved in, IDA PMID:12604222

kidney development (biological process, GO:0001822)
- SULF1: involved in, ISS
- ACE: involved in, ISS
- MME: involved in, ISS
- BMP4: involved in, ISS
- Q6PVU4: involved in, ISS

killing of cells of another organism (biological process, GO:0031640)
- P01376: involved in, IDA in interaction with taxon 287 PMID:16204630; involved in, IDA in interaction with taxon 5476 PMID:16204630

lactose catabolic process (biological process, GO:0005990)
- LCT: involved in, ISS

lamellipodium assembly (biological process, GO:0030032)
- PTPRO: involved in, ISS
- Q28613: involved in, ISS

lateral motor column neuron migration (biological process, GO:0097477)
- Q6PVU4: involved in, ISS

learning (biological process, GO:0007612)
- GHSR: involved in, ISS
- DRD1: involved in, ISS

learning or memory (biological process, GO:0007611)
- BGLAP: involved in, ISS

left/right pattern formation (biological process, GO:0060972)
- G1TF43: involved in, ISS (happens during embryo development)

lens development in camera-type eye (biological process, GO:0002088)
- MED1: involved in, ISS

leukocyte chemotaxis (biological process, GO:0030595)
- PPIA: involved in, ISS
- CX3CR1: involved in, ISS

leukocyte migration involved in inflammatory response (biological process, GO:0002523)
- S100A9: involved in, ISS

leukocyte proliferation (biological process, GO:0070661)
- F2RL1: involved in, ISS

leukotriene B4 metabolic process (biological process, GO:0036102)
- PTGR1: involved in, ISS

leukotriene D4 catabolic process (biological process, GO:1901749)
- DPEP1: involved in, ISS

leukotriene metabolic process (biological process, GO:0006691)
- DPEP1: involved in, ISS

leukotriene transport (biological process, GO:0071716)
- ABCC2: involved in, IMP PMID:9614209

limb joint morphogenesis (biological process, GO:0036022)
- SULF1: involved in, ISS

linoleic acid metabolic process (biological process, GO:0043651)
- ALOX15: involved in, IDA PMID:9600854

lipid homeostasis (biological process, GO:0055088)
- ABCB11: involved in, ISS
- PNPLA8: involved in, ISS

lipid metabolic process (biological process, GO:0006629)
- APOD: involved in, ISS
- ALOX15: involved in, IDA PMID:17493578; involved in, IDA PMID:18311922

lipophagy (biological process, GO:0061724)
- RAB7A: involved in, ISS

lipopolysaccharide catabolic process (biological process, GO:0009104)
- AOAH: involved in, ISS

lipopolysaccharide-mediated signaling pathway (biological process, GO:0031663)
- PRKCE: involved in, ISS

lipoprotein biosynthetic process (biological process, GO:0042158)
- APOE: involved in, ISS

lipoprotein lipid oxidation (biological process, GO:0034439)
- SAMD1: involved in, ISS

lipoxin A4 biosynthetic process (biological process, GO:2001303)
- ALOX15: involved in, ISS

lipoxin A4 metabolic process (biological process, GO:2001302)
- PTGR1: involved in, ISS

lipoxygenase pathway (biological process, GO:0019372)
- GPX1: involved in, ISS
- ALOX15: involved in, IDA PMID:9600854; involved in, ISS

liver regeneration (biological process, GO:0097421)
- IL6: involved in, ISS

locomotor rhythm (biological process, GO:0045475)
- PLN: involved in, ISS

locomotory behavior (biological process, GO:0007626)
- SOD1: involved in, ISS

long-chain fatty acid import into cell (biological process, GO:0044539)
- RPS6KB1: involved in, ISS

long-term synaptic potentiation (biological process, GO:0060291)
- PRKCZ: involved in, ISS

low-density lipoprotein particle clearance (biological process, GO:0034383)
- Q2TIL1: involved in, ISS
- Q2LDA4: involved in, ISS

lung development (biological process, GO:0030324)
- MMP14: involved in, ISS
- CHI3L1: involved in, ISS

lung vasculature development (biological process, GO:0060426)
- WFDC2: involved in, ISS
- BMP4: involved in, ISS
- BMP2: involved in, ISS

lymphocyte chemotaxis (biological process, GO:0048247)
- LOC100348776: involved in, ISS

lymphoid progenitor cell differentiation (biological process, GO:0002320)
- BMP4: involved in, ISS

lysosomal lumen acidification (biological process, GO:0007042)
- CLN3: involved in, ISS

lysosomal lumen pH elevation (biological process, GO:0035752)
- CLN3: involved in, ISS

lysosomal protein catabolic process (biological process, GO:1905146)
- SORL1: involved in, ISS

lysosomal transport (biological process, GO:0007041)
- NPC1: involved in, ISS

lysosome localization (biological process, GO:0032418)
- NDEL1 (Nuclear distribution protein nudE-like 1): involved in, ISS

mRNA catabolic process (biological process, GO:0006402)
- SLFN14: involved in, IDA PMID:25996083

mRNA export from nucleus (biological process, GO:0006406)
- EIF4E: involved in, ISS

mRNA splice site recognition (biological process, GO:0006376)
- SRSF6: involved in, ISS

mRNA splicing, via spliceosome (biological process, GO:0000398)
- HNRNPC: involved in, ISS

mRNA stabilization (biological process, GO:0048255)
- VIP: involved in, ISS
- YBX1: involved in, ISS

mRNA transcription by RNA polymerase II (biological process, GO:0042789)
- C5AR1: involved in, ISS
- MED1: involved in, ISS

macroautophagy (biological process, GO:0016236)
- RAB2A: involved in, ISS

macrophage activation involved in immune response (biological process, GO:0002281)
- LBP: involved in, IDA PMID:2402637

macrophage chemotaxis (biological process, GO:0048246)
- LOC100348776: involved in, ISS

macrophage differentiation (biological process, GO:0030225)
- VEGFA: involved in, ISS

macropinocytosis (biological process, GO:0044351)
- MAPKAPK2: involved in, ISS

maintenance of blood vessel diameter homeostasis by renin-angiotensin (biological process, GO:0002034)
- AGTR1: involved in, ISS

maintenance of centrosome location (biological process, GO:0051661)
- AKAP9: involved in, ISS

maintenance of lens transparency (biological process, GO:0036438)
- MIP: involved in, ISS
- ALDH1A1: involved in, ISS

male meiotic nuclear division (biological process, GO:0007140)
- ASZ1: involved in, ISS

mannose metabolic process (biological process, GO:0006013)
- MGAT1: involved in, IDA PMID:1447191

mature conventional dendritic cell differentiation (biological process, GO:0097029)
- F2RL1: involved in, ISS

megakaryocyte development (biological process, GO:0035855)
- MED1: involved in, ISS

melanosome organization (biological process, GO:0032438)
- APOE: involved in, ISS

melanosome transport (biological process, GO:0032402)
- RAB11A: involved in, ISS

melatonin biosynthetic process (biological process, GO:0030187)
- AANAT: involved in, ISS

membrane hyperpolarization (biological process, GO:0060081)
- CFTR: involved in, ISS

membrane protein proteolysis (biological process, GO:0033619)
- G1SQF0: involved in, ISS

membrane repolarization (biological process, GO:0086009)
- KCNQ1: involved in, ISS

memory (biological process, GO:0007613)
- GHSR: involved in, ISS
- DRD1: involved in, ISS

mesangial cell-matrix adhesion (biological process, GO:0035759)
- CD34: involved in, ISS

mesenchymal cell differentiation (biological process, GO:0048762)
- TGFBR1: involved in, ISS
- BMP2: involved in, ISS

mesenchyme migration (biological process, GO:0090131)
- ACTA1: involved in, ISS
- ACTC1: involved in, ISS
- ACTA2: involved in, ISS
- ACTG2: involved in, ISS

metanephric mesenchymal cell differentiation (biological process, GO:0072162)
- STAT1: involved in, ISS

metanephric mesenchymal cell proliferation involved in metanephros development (biological process, GO:0072136)
- STAT1: involved in, ISS

metanephros development (biological process, GO:0001656)
- G1SQF0: involved in, ISS

methylation (biological process, GO:0032259)
- INMT: involved in, ISS

methylglyoxal biosynthetic process (biological process, GO:0019242)
- TPI1: involved in, IDA PMID:2021650

miRNA transport (biological process, GO:1990428)
- YBX1: involved in, ISS

miRNA-mediated gene silencing by inhibition of translation (biological process, GO:0035278)
- AGO2: involved in, ISS
- RBM4: involved in, ISS

miRNA-mediated gene silencing by mRNA destabilization (biological process, GO:0035279)
- AGO2: involved in, ISS

microglial cell activation involved in immune response (biological process, GO:0002282)
- CX3CR1: involved in, ISS

microtubule bundle formation (biological process, GO:0001578)
- GAS2L2: involved in, ISS

microtubule cytoskeleton organization (biological process, GO:0000226)
- GAPDH: involved in, ISS

microtubule nucleation (biological process, GO:0007020)
- AKAP9: involved in, ISS

microtubule severing (biological process, GO:0051013)
- KATNAL1: involved in, ISS

microtubule-based transport (biological process, GO:0099111)
- GJA1: involved in, ISS

mitochondrial ADP transmembrane transport (biological process, GO:0140021)
- SLC25A4: involved in, ISS

mitochondrial ATP transmembrane transport (biological process, GO:1990544)
- SLC25A4: involved in, ISS
- SLC25A24: involved in, ISS

mitochondrial electron transport, NADH to ubiquinone (biological process, GO:0006120)
- MT-ND6: involved in, ISS
- MT-ND4: involved in, ISS
- MT-ND1: involved in, ISS
- MT-ND3: involved in, ISS
- MT-ND5: involved in, ISS

mitochondrial fission (biological process, GO:0000266)
- DNM1L: involved in, ISS

mitochondrial fragmentation involved in apoptotic process (biological process, GO:0043653)
- BAX: involved in, ISS

mitochondrial fusion (biological process, GO:0008053)
- BAX: involved in, ISS

mitochondrial outer membrane permeabilization (biological process, GO:0097345)
- VDAC2: involved in, ISS

mitochondrial respiratory chain complex I assembly (biological process, GO:0032981)
- MT-ND6: involved in, ISS
- MT-ND4: involved in, ISS
- MT-ND1: involved in, ISS
- MT-ND5: involved in, ISS

mitochondrial transmembrane transport (biological process, GO:1990542)
- UCP1: involved in, ISS

mitochondrion organization (biological process, GO:0007005)
- CAV2: involved in, ISS
- CXADR: involved in, ISS

mitophagy (biological process, GO:0000423)
- EIF2S1: involved in, ISS

monoacylglycerol biosynthetic process (biological process, GO:0006640)
- PLA2G4A: involved in, ISS

monoacylglycerol catabolic process (biological process, GO:0052651)
- PLB1: involved in, IDA PMID:8509424

monoatomic anion transport (biological process, GO:0006820)
- VDAC2: involved in, ISS
- VDAC1: involved in, ISS

monocyte activation (biological process, GO:0042117)
- HYAL2: involved in, ISS

monocyte chemotaxis (biological process, GO:0002548)
- LOC100348776: involved in, ISS
- PTPRO: involved in, ISS
- Q28613: involved in, ISS
- ANXA1: involved in, ISS

monocyte differentiation (biological process, GO:0030224)
- VEGFA: involved in, ISS

morphogenesis of an epithelium (biological process, GO:0002009)
- KRT12: involved in, ISS

motor neuron axon guidance (biological process, GO:0008045)
- Q6PVU4: involved in, ISS

multicellular organismal-level water homeostasis (biological process, GO:0050891)
- CFTR: involved in, ISS
- SCNN1A: involved in, ISS
- SCNN1G: involved in, ISS
- SCNN1B: involved in, ISS

muscle cell cellular homeostasis (biological process, GO:0046716)
- SOD1: involved in, ISS

muscle contraction (biological process, GO:0006936)
- RYR3: involved in, NAS PMID:10358090
- CACNA1S: involved in, ISS
- RYR1: involved in, ISS

muscle filament sliding (biological process, GO:0030049)
- TNNT2: involved in, ISS

muscle organ development (biological process, GO:0007517)
- TRIM72: involved in, ISS

muscle system process (biological process, GO:0003012)
- TRIM72: involved in, ISS

myelination (biological process, GO:0042552)
- EIF2B4: involved in, ISS
- EIF2B5: involved in, ISS
- EIF2B2: involved in, ISS

myelination in peripheral nervous system (biological process, GO:0022011)
- MYOC: involved in, ISS

myeloid cell homeostasis (biological process, GO:0002262)
- SOD1: involved in, ISS

myo-inositol transport (biological process, GO:0015798)
- SLC5A11: involved in, ISS
- SLC5A1: involved in, IDA PMID:7537337

myoblast migration (biological process, GO:0051451)
- ROCK1: involved in, ISS

myofibril assembly (biological process, GO:0030239)
- MYH11: involved in, IMP PMID:9147986

necroptotic signaling pathway (biological process, GO:0097527)
- TNF (Tumor necrosis factor): involved in, ISS

negative chemotaxis (biological process, GO:0050919)
- PDGFA: involved in, ISS

negative regulation of ATP-dependent activity (biological process, GO:0032780)
- TNNT2: involved in, ISS

negative regulation of ATPase-coupled calcium transmembrane transporter activity (biological process, GO:1901895)
- PLN: involved in, ISS
- SLN: involved in, ISS

negative regulation of Arp2/3 complex-mediated actin nucleation (biological process, GO:0034316)
- ALDOA: involved in, IMP PMID:23495010
